SOX15 (SRY-box transcription factor 15)
Homo sapiens, ChEA3 tissue library, lymphatic

Content: genes co-expressed with the factor in samples of this tissue

Co-expressed genes (300):
TCEAL7 SH3BGR LNP1 HSPB2-C11orf52 HOXC10 HAPLN2 NXPH3 TCEAL1 TPM2 FXYD1 IGFBP6 HSPB2 SGCA DSTN PHYHIP HRCT1 PLAAT1 RRAD TAGLN OSR2 CCN5 COPZ2 MYL9 CASQ2 HOXC9
PPP1R14A GLT8D2 SMIM10 TENT5B C1QTNF2 CSRP1 BTC SELENOM SELENOW CRTAP ACTA2 DBNDD2 SLC66A1LP TMOD1 MFAP4 C8orf88 S100A13 HSPB3 BCL2L2 RASL12 DES GINM1 KANK2 FAM180B GSC
ATP1A2 HOXC6 SOD3 PDLIM3 TMEM35A PDLIM4 PLAC9 LHFPL6 ARL2 RP11-309L24.6 RIPPLY2 PLN APCDD1 NDN SCARA3 PDLIM7 CNN1 SFRP1 PLA2G5 NBL1 GSTM5 CRYAB TCEAL3 IL17B RPL9P31
CFD HMGCLL1 SCRG1 SBSPON NDNF HEY2 CHADL MYOC SGCE EFEMP2 PPDPFL DCAF12L2 FABP3 NTN1 ANGPTL1 OLFML3 B4GAT1 CTC-232H10.1 NRN1 MXRA8 RAB9B P2RX6P GADD45B FBLN2 SBDS
PYGB TCEAL4 XG TPBG TUBAL3 CFL2 ALDH1A2 DAB1 CLEC3B FHL2 CSDC2 CCDC3 TRPC4 NPTN MUSTN1 SERTAD1 BCHE RRAS NECAB1 RASSF10 COX7A1 HSPB8 ENTREP1 RP11-399E6.2 C1orf54
C1GALT1C1L HSPB7 PRELP PODN OGN CAVIN3 CPE PLA2G4A KCNMB1 ZIC1 RP11-345J13.1 KLF4 KITLG LGALS3 PDGFRL MSRB3 IQCJ-SCHIP1 PNCK LDAF1 CAP2 RP11-481H12.1 ANGPTL5 NMNAT2 PCP4L1 NDUFS4
MAOB BDH2 CRLF1 MGST3 HOXC8 DOK5 RXRG MXRA7 EDIL3 SGCB THBS4 MT1M NEXN AC003682.17 PALM MLF1 RPE65 DNALI1 ZIC4 PPP2CB SMTN ECM2 CTSK SCARA5 THRA
CSRNP1 RERG FMOD MAGED2 MARVELD1 SERTAD3 GSTM3 PCDHB7 PDZRN4 HOXC12 GAS6 SMOC2 DNAJB5 TUSC1 BMERB1 SLC25A4 HIGD1AP11 ACKR3 RAMP2 PDGFC FAM229B TMEM100 CXCL2 TPPP3 MMP28
RAB34 RAMP3 RSPO3 SNCG PGM5 MGP SPEG FOXC1 TMEM252 MRPL33 OMD DMRT3 FOXC2 RAPGEF4 DNAJC18 KARS1P2 RP11-834C11.12 AC013461.1 RP11-136C24.3 BAG2 TGFB1I1 EGR1 PWWP3B ADH5 DIRAS3
MYLKP1 ATF3 FIBCD1 LMOD1 GSTA3 RADIL TMEM47 AGTR1 ATRAID PDE1A LAPTM4A RP1-278E11.3 KLF11 NENF DPT GALNT13 CCL8 ROBO3 RP11-106M3.5 GDF10 GLRB BOD1 AC018738.2 KLF9 TNXB
PRKAA2 HMGB3P10 GPC3 ADIRF GJC2 STXBP6 PDZRN3 PLPP3 PI16 DTNA AEBP1 SORBS1 ZSCAN4 OXGR1 SNCAIP PRRX2 DDAH2 FMC1-LUC7L2 SOX7 TMEM14C DEPP1 RP11-64K12.1 TMEM43 CKMT2 TMEM74
MANBAL TEAD3 KLF10 GAS1 SRPX THBD JPH2 C1QTNF7 LEFTY2 RIIAD1 TPM1 SHOX2 HEXB MOB2 PDGFD HERC2P9 TMEM70 SELP ACTG2 KCNS2 SCN3B ITGB4 ANKRD29 RBM24 ART5
